# GOBP_REGULATION_OF_IMMUNE_EFFECTOR_PROCESS

Organism: Mus musculus
Source: MSigDB 2026.2.Mm, GO biological process

regulation of immune effector process

Members (442):
Pik3c3, Rsad2, Tlr3, Trem2, Shld2, Ddrgk1, Cd40, Xcl1, Il21, Bcl6, Pld2, Stxbp2, Cd80, Mavs, Il4, Lta, Il4i1, Ap1g1, Exosc3, Ffar2, Lypd11, Lgals9, Lgals3, Itgam, H2-M10.1,
Cxcl5, Plcg2, Ighg2b, Was, Itgb2, Il18r1, Ifng, Klrb1f, Klrd1, Traf6, Xbp1, Serpinb9b, Adora2b, Klre1, Gab2, Bst2, Dhx58, Serpinb9h, Cd28, Rac2, Trpm4, Ep300, Il27, Angpt1, Masp2,
Tlr4, Nlrp3, Pkn1, Cadm1, Slc22a13, Btk, Pla2g5, Fcer1a, Fut7, Inava, Foxp1, Arid5a, Stxbp1, Shld1, Socs5, Lao1, Atad5, Cd7, Ivl, Fcgr2b, Slamf8, Serping1, Nckap1l, H2-D1, Pf4,
Fgl2, Sh2d1b1, Pik3r6, Raet1e, Sh2d1a, Scimp, Atg5, Ceacam1, Trex1, Ahr, Fbxo38, Serpinb9d, Usp17le, Zbtb1, Phb2, Malt1, Clec4g, Klrb1b, Il5, Il4ra, H2-DMb2, Loxl3, Irak3, S100a9, Cd36,
Smad7, Htr2a, Dnajb9, Ddx21, Cd86, Tnfsf13, Spi1, Rps19, Hlx, C6, Vamp8, Mir326, Foxj1, Cd74, Klrc3, Nr4a3, H2-K1, Cd274, Ddx1, Mapk3, H2-M11, Ptprc, Dnase1, Mir181b-1, Sectm1b,
Tnfsf18, Lilrb4a, Il2, Pomc, Cd27, Il20rb, Fadd, Ulbp1, Tfrc, Ighm, Crhr1, Ccl2, Tlr9, Siglecg, Clec7a, Ywhag, Pdpk1, 6030468B19Rik, Zp3, Ighg3, Pdcd1, Vpreb3, Ccr7, Klrk1, Trim6,
Ptpn6, Traf2, Mir181b-2, Cuedc2, Inpp5d, Crtam, Ripk2, Fcnb, Calhm6, Stat5a, Pla2g3, Apoa2, H2-Q6, Tnfsf4, Pkp3, Cd59a, Klrb1, Tmbim6, Fcer2a, Tnfrsf1b, Il18, Hmgb1, Il7r, Nfkbid, Dhx36,
Stat6, Cd81, Itgb2l, Rif1, Cd300a, Map3k7, Serpinb9, Myo18a, Igf2, Ppl, Grb2, Arg1, Tgfb1, Lypd10, Ephb2, Paxip1, Cfhr4, Rabgef1, Laptm5, Cyrib, Rasgrp4, Colec10, Rtn4, Nod2, Nmu,
Cd226, Pms2, Aplf, Adora3, Cd96, Gfer, Serpinb9g, Il17f, H2-Q7, F2rl1, Il23a, Slamf1, Tlr2, Fes, Il18rap, Btla, Lep, Il10, H60b, Dpp4, Fer, Dennd1b, Cfh, D6Wsu163e, Spon2,
Gpi1, Syk, Spn, Slc15a4, Gm42742, Vsir, Nsd2, Phb1, H2-DMb1, Tnf, P2rx7, Galnt2, Rbp4, H2-T23, Ighe, Ccl19, Ifnb1, Abr, Lyn, Gata3, Dnase1l3, Gimap5, Tac1, Shld3, Serpinb9e,
Cd177, Stx7, H2-M2, Susd4, Ncf1, Kmt5c, Ptpn22, Havcr2, Ager, Ffar3, Fgr, Ccr2, Rasgrp1, C3, Prkcz, Tigit, Klrb1c, Mif, Rc3h2, H2-Q10, Cd69, Tril, Mad2l2, Lamp1, Clec2d,
Il1r1, Opa1, Ddx60, Cd46, Rigi, Grn, Pram1, Cd5l, Vsig4, Tyrobp, H2-M1, Msh2, Sema7a, Klk7, Unc13d, Tap1, Il6, Usp5, Il27ra, Tap2, Tbx21, Hk1, Il13ra2, Il12b, Il13,
Gata1, Cd55, Lgals1, Serpinb9f, Nectin2, Pck1, Klrb1a, Cd84, Ighg2c, Rara, Il12a, Foxp3, Zbtb7b, Cd37, Dusp10, Tgfb3, Sell, A2m, Hmces, Irf5, Cd1d1, Hpx, Parp3, Ms4a2, B2m,
Evpl, Cfp, Ripk3, Zfp35, Nmur1, Gata2, Bid, Colec11, Ptafr, Tnfaip3, Mbl2, Il1b, Tek, Raet1d, Pnp, Brd4, Masp1, Hspa8, Zc3h12a, Clnk, Sectm1a, Dusp22, Cfi, Fcer1g, Hmox1,
Klri1, Tgfb2, Cr1l, Ins1, Wnt5a, Mzb1, Ascl2, Clu, Rc3h1, Slamf6, Ins2, Ppp3cb, Klri2, Cd59b, Hspd1, Fzd5, Pvr, Sphk2, Ighg1, Apoa1, Foxf1, H2-T24, Nfkbiz, C1qbp, Tnfrsf4,
Arrb2, Sirt1, Cgas, Clec12b, Prkaa1, Cd22, Irf1, Azgp1, Cx3cr1, H2-M3, Mir301, Gimap3, Bcr, Stap1, Lag3, Pgc, Trp53bp1, Brd2, Cd55b, Ankrd17, Cd244a, Enpp3, Vav1, Sh2d1b2, H60c,
C4bp, Snx4, Ticam1, Klhl22, Sash3, Lacc1, Mr1, Il17a, Klrc2, Cd24a, Clcf1, Ndfip1, Muc4, Hfe, Jak3, Il33, Cd160, Anxa1, Cd40lg, Serpinb9c, Klrc1, Lbp, Fcgr3, Ufl1, Kit,
Stx4a, Zp3r, Fcgr1, Zpbp2, Cr2, Supt6, Exosc6, Kmt5b, H2-M9, Crk, Stat5b, Nectin4, H2-T3, Prkdc, Tnfrsf14, 4930438A08Rik, Mlh1

Exact source: GO:0002697
